BIOCARTA_TERC_PATHWAY
Mus musculus, MSigDB 2026.2.Mm, BioCarta pathways

Overview of telomerase RNA component gene hTerc Transcriptional Regulation

Members (6):
- Nfya (nuclear transcription factor-Y alpha)
- Nfyb (nuclear transcription factor-Y beta)
- Nfyc (nuclear transcription factor-Y gamma)
- Rb1 (RB transcriptional corepressor 1)
- Sp1 (trans-acting transcription factor 1)
- Sp3 (trans-acting transcription factor 3)
